Organism: Homo sapiens
Source: MSigDB 2026.2.Hs, Human Phenotype Ontology

Members (11):
- NSD1 (nuclear receptor binding SET domain protein 1)
- MYF6 (myogenic factor 6)
- RYR1 (ryanodine receptor 1)
- DNM2 (dynamin 2)
- SLC16A2 (solute carrier family 16 member 2)
- PIGN (phosphatidylinositol glycan anchor biosynthesis class N)
- BIN1 (bridging integrator 1)
- CILK1 (ciliogenesis associated kinase 1)
- MTMR14 (myotubularin related protein 14)
- FOCAD (focadhesin)
- ODC1 (ornithine decarboxylase 1)

Gene list: HP_MACROCEPHALY_AT_BIRTH
Macrocephaly at birth. The presence of an abnormally large skull with onset at birth. [https://orcid.org/0000-0002-0736-9199]
Exact source: HP:0004488
